Gene set: POLR2AphosphoS5 GM12891 hg19
Species: Homo sapiens
Database: Enrichr library ENCODE TF ChIP-seq 2015
Set type: target genes near binding peaks of a transcription factor in ChIP experiments
Resource: http://genome.ucsc.edu/ENCODE/downloads.html

Genes (1809):
H2AC15, MOGS, STAG3L4, PGAP3, INTS5, FAM43A, HSCB, MIA3, NRARP, RPP25L, APAF1, CCNG2, GPKOW, MNDA, CARNMT1, RNF11, MED1, NOM1, TUBGCP4, ACTL6A, DNA2, FNDC3A, SNAP29, ZXDC, POP5,
IFI30, SP110, BRPF1, HSD17B11, SNORA18, NOPCHAP1, WDR7, LRRC42, GABPB1-IT1, EDEM2, PNPO, UBE4A, ZNF460, BIN2, HACD3, KCTD5, LY9, FBL, DENND10, HCFC2, PRDM4, GEMIN2, DTX2, ARHGAP31, R3HDM4,
PIGG, ZNF124, MADD, KLHL20, SHMT1, SFXN1, DIAPH3, TALDO1, KDM4B, CDC42SE2, NDUFA5, PURPL, TNFRSF10D, PPDPF, TRMT10C, POLA2, SNRPB2, BRF2, ATAD3B, AHCYL1, STK11, CLUHP3, NRBP1, ZCRB1, SNU13,
RAB21, SAR1B, CDADC1, GOLGB1, MRPL43, DNAL1, MIOS, TICAM1, EBPL, MPI, C1orf35, L3MBTL2, PHB1, AKAP9, ACOT9, NLRX1, BCAT2, PIGL, ZMAT1, PIGF, RNF7, BLNK, WASHC2C, GLYR1, CST3,
CCT4, MIR3928, TRAF5, VPS53, MLXIP, COX11, MAP3K13, WDR3, CD46, HEXA-AS1, SLTM, PPP1R7, IFI44L, OSR2, HIC2, PRICKLE3, CD81, RPUSD2, H3C4, ZNF813, SSRP1, FRMD8, RIPK2, CYB561D2, CSTF2T,
CRTC1, APC, MRPL35, GON4L, FDPS, TSR2, HMGB1, LUC7L3, ATP5MC1, ENDOV, LOC257396, FAM117A, BEX4, ZNF397, PPIH, TOR1AIP2, MIR423, LOC100293516, NSMCE2, CCDC13, ARSG, TNFAIP8L2-SCNM1, SACM1L, FAN1, ATF2,
YWHAB, DARS2, STARD3NL, NMD3, RFT1, ZNF184, PSMD9, CTNNB1, DNAJC24, POLDIP3, ANAPC16, SKP1, COPS9, RMDN3, ZC3H11A, COMMD1, SLC35B1, LOC100507173, ATPAF2, PPM1G, TMEM101, HNRNPA1L2, XPO6, DCUN1D1, OTUD6B,
ANKRD40, WASHC2A, UTP25, UMPS, OTUD3, SUOX, TOP3B, AKAP17A, MAD2L1, DECR1, SUGT1P3, SPATA20, H2AC6, ZNF568, DENND5A, CRELD1, FBXW8, SNHG32, LGALS8-AS1, SPPL2A, NDUFS6, LRRC14, LOC388906, SUGP1, KHSRP,
GMFB, LOC92249, CSNK1G3, BBS4, MRPS9, SNORA31, C21orf91, APPL2, TBXAS1, STAM, GCC2, DBF4B, CCDC71, NUFIP1, SLC19A2, SHKBP1, LOC401397, DDIAS, QTRT1, CBX4, ZNF12, ST6GAL1, XRN1, PPP3R1, ZNF493,
DNAJC25-GNG10, ZNF615, LIG4, RTCA, C15orf61, MDH2, ZCCHC9, BPGM, ATPAF1, KCTD12, TAF13, CSNK1G1, CHMP1B, WAS, DRG2, UBA7, NDUFB3, FASTKD5, EMC4, ISCA1, PRPF18, CCDC106, WDFY2, APMAP, YIPF1,
IFT56, TIMM9, MED10, ZBTB49, KIFBP, H2AC20, CCDC121, ETAA1, LMBRD2, METTL5, PSMC5, ACSF3, MRPS18A, CCDC66, FUT2BP, MED23, DNAJA3, SAP30BP, RNF8, LOC643770, PABIR1, ALG5, LEKR1, SUDS3, PEX3,
SIRT6, FLCN, SMAD4, PHYKPL, ATP5MG, PLOD1, NPC1, ZNF761, ADCK5, METTL2B, MIR941-2, KIAA0753, KPNA3, TXNDC17, ERBB2, NDUFA12, MOB1B, PLRG1, C12orf60, BTD, CGRRF1, TAX1BP3, TMEM18, CHCHD10, LOC440434,
CMC1, CAT, COQ5, LYPLA1, MRPL44, LOC100289495, TFDP2, PPP2CA, LOC100507246, LDLR, ATP5PD, GBA2, UBOX5, SNAPIN, NDUFB5, PFDN1, RANBP6, SNORD24, ATP5IF1, PPP6C, TEP1, PTS, FKBP1A, GNPTG, TMCO6,
NUDT9, RPAP2, ANKFY1, UBL5, PTBP1, LOC100506994, DDX51, SUMO3, RTN3, AP1B1, DHRS1, MIR632, AKAP1, PURA, MIER3, RARS2, PLEKHM2, DSCC1, C5orf63, RLF, CRKL, GALNT4, PRIM2, WDR45, PTTG1,
NCAPH, NDUFAF2, RIDA, RAB7A, WBP11, POGZ, GBP2, PTPRC, ATG14, CPSF6, TTC1, TNKS2, MRPS31, YIPF2, PTCD2, LOC147727, CCDC47, ANAPC11, DDX23, CNTF, PGD, SRFBP1, MIGA1, MRPL9, TNFRSF1B,
USP8, FAHD1, FAM162A, ADAM9, TBCE, HEATR5B, ATXN1L, STK38, GFPT1, MCM8, TFB1M, RANBP1, ATG4C, PEDS1, AAGAB, TTC3, SH2D2A, FNTA, DUS4L, CD69, GPR65, PANK4, SLIRP, PEDS1-UBE2V1, CDCA7,
LOC100131234, DCTN6, YKT6, ATP6V1G1, PTTG1IP, SMIM7, FGF14-IT1, SAP30, NUDT5, FAM8A1, ECD, XPO5, GK5, WDR31, NOSIP, USP45, ATP1B3, AP3B1, UBAP1, MIS12, NT5DC3, LOC100130691, SOD1, CAMK4, RSL24D1,
UBE2J2, LOC728739, NUDT21, VCF2, FLAD1, EXOSC7, DUS1L, APOBEC3F, SLC9A1, C8orf44, PET117, CLASP2, LTN1, NUDT3, CALM1, ARPC1A, GTF2H2C, PPM1B, TYW2, GEMIN6, AUH, JMJD4, MIX23, PCGF6, LOC100506844,
ZNF791, MIR339, CIAO3, MIR564, WDR5, MON2, C1orf50, TNFRSF17, ERCC3, RPS4Y1, HADH, UQCR10, MCU, SUN1, ZNF14, RPL22, SKA3, SPRTN, TRAPPC2L, ETHE1, LOC100506963, TLE3, LOC283481, TTF1, IL9R,
RAMAC, DYNLT2B, TIMM17A, THAP9, ARHGEF5, DDX60L, RTRAF, MAP1S, COMMD4, ZNF770, FHIT, GARS1, GADD45G, PEX14, BPNT2, ZSWIM1, GUSBP2, ZNF182, TERF1, ABT1, APOLD1, HNRNPA1, SLC25A40, GLRX3, GSPT2,
LINC00426, CTDP1, THSD1P1, SH3BGR, ERF, FBXO31, VCPKMT, ABCD1, SLAIN2, SENP5, TMEM183A, CAST, ZNF155, CDKAL1, DNAJB6, ZBED8, RNF115, MRPS24, POLDIP2, HMGXB4, SETDB1, GPN3, ZNF529, ADGRG5, NCBP2,
CDKL3, DNASE1L1, TRIM23, MELK, LOC100506930, PSMC1, ZBTB4, VAV1, DEF6, U2AF1, CXXC4, SNRNP27, CSTF3, SSU72, ERCC6L2, LOC440288, MAX, LYL1, TMEM135, PSMA6, POLR3D, AICDA, HSD17B10, CRYBB2P1, ASCC3,
SPCS2, CKLF-CMTM1, COPS6, SF3B5, NOA1, MBTPS2, GORAB, PPP2R3C, TRIM38, ADAMTS13, TSLIG3B, MIR2116, LOC100506866, MAST2, UNC79, NCBP3, IL12RB1, FAM227B, UBE2D4, COPB1, SMC4, SPAG16, COQ10B, HNRNPM, HARS1,
DDX46, GNB1, LOC100507240, WDR76, TRMT11, SLC67A2, TMEM106B, BAIAP2, ALKBH1, LARS2, SEC22B, STRAP, NAGPA, SECISBP2L, ELOF1, NEIL2, LACTB2, GATAD1, USP10, SASH3, DNAJC16, AGL, LOC100505687, ZNF783, NAGK,
NQO1, POLR3C, PPRC1, BCKDHA, ZNF845, SPAG8, SMYD2, DFFA, LOC729176, NDUFAF5, KLHL7, FPGT, TXNDC12, PGM2, PJA2, CCDC28A, PDZD11, SDF2L1, KCTD21, IRAK2, ZNF510, UBA3, MRPL52, ZNF251, ZNF484,
NEK7, TRPC4AP, POFUT1, STK16, TRMT1, XRCC4, SOX9, CUL2, ALKBH3, CALU, TBC1D10C, TFDP1, LRRC57, RABGGTB, TSHZ1, RYBP, USP24, TSEN2, ADAM22, TGFBR1, ATP6V0A2, TBC1D15, EXOSC3, ELP4, PSMB6,
NAXD, DNAJA2, NAGA, ZFAND6, LRRIQ3, ETV3, MEGF8, TMEM38B, NDOR1, MRPL39, AMACR, QKI, AGGF1, TUBB2A, HAUS3, SLC35F6, MIS18A, FASTKD3, SMAD2, LOC100130581, SLC25A16, MEF2D, TRAPPC4, POLR1F, CHD3,
BAG4, ZNF426, PLPP6, MIR23A, PACRGL, EIF3H, TBC1D20, TCIRG1, TOLLIP, PPP2R1B, CDC50A, SNAI1, ZNF844, CAMTA2, ZKSCAN3, ENDOD1, CGAS, MIR1181, TMEM97, FRS2, ALG11, AFF1, NUP210L, TRIAP1, MIR611,
SMARCD1, WDR53, ZBTB48, GDI2, SRP19, POLR3F, FAM111A, RNASEK, NUP107, NOP58, LOC646626, HAUS2, CIRSR, CPD, AP2B1, ZKSCAN7, GART, CYBRD1, STIM2, SRSF9, FPGT-TNNI3K, SUPT5H, MTRF1L, DKC1, ZNF805,
SMAD5, ABRAXAS2, UQCC2, FHIP2A, LOC100133957, IQCB1, ZNF486, SLA2, TGDS, SPRING1, AKR1A1, SOCS4, GTF3A, VBP1, WASHC5, BLTP3A, USP34, SUFU, COA4, CENPK, CCSER1, UBQLN1, TBCD, INTS1, FSD1L,
SRSF10, MRPS10, WIPI2, GTF2H2, SNX4, TIMM44, PMPCA, RFC3, ULK1, TSFM, TRIB1, VDAC3, NOP53, NPHP3-AS1, SLC30A9, KCNN3, PPP1R3F, BRMS1, NSMCE1, RHOV, GOT2, R3HCC1L, PGAP1, PIGH, AMZ2,
CHAF1B, VPS18, MED21, FERRY3, TMEM14B, ATG4D, MCTS2, NOL6, CCNB1IP1, TIGAR, ALKBH4, CCDC124, ZNF562, SS18L1, SKIL, FBXW11, ITGB3BP, LOC730101, DCP1A, RPL39L, IFT27, RPP30, ECHS1, CDC73, CCT3,
C17orf75, DEPDC1B, ZNF17, BLCAP, LOC100270804, PDCD2L, PIP4K2C, SLC35G1, YJU2B, HSD17B7P2, DDA1, WDR70, CHCHD1, MAGOH, UNC45A, HSD17B7, FCF1, CNOT3, UBALD1, P4HTM, DGAT1, CYP4V2, CLCN7, RND1, GET3,
MAP3K4, DDX50, EFHD2, LOC100128398, AK9, MCCC2, GPR19, DHX8, CDCA5, HIPK1, DHX35, ARHGAP9, ATG4B, HSBP1, ADPRM, ACTR5, ZNF530, COA3, OAZ1, IFT70B, SCG5, ZNF16, PSMA4, VWA8, SNORD80,
ISCA2, GATD1, C9orf78, BOD1, EXOC2, IRF8, LOC100505681, GNPDA2, TYW3, SNX13, GALE, GDPGP1, COMT, UBR3, COX10, PSMB7, PARP14, NBAS, UBXN1, OSBPL7, DCAF5, SLAMF7, STIP1, FAM218A, ZNF528,
SIVA1, LYAR, APOL1, RNF113A, CARD8-AS1, H2AC7, MRPS14, LOC155060, MIR941-3, SRP14, WASL, ZSWIM6, SHARPIN, INPP5B, MB21D2, TLE4, NDUFA9, GPAA1, DPP3, RIOK1, GPHRB, IGHMBP2, FLYWCH1, MOCS2, ABHD13,
CENPL, OASL, NGDN, CAMK1D, VPS33B, EVC, SLC39A11, ZSWIM3, CCDC43, RBIS, RUSF1, ZNF445, ASAH2B, ZBTB3, PLCG2, MTVR2, SPIN3, CFAP141, MSH2, SAAL1, TMEM53, IDE, TRIP4, NUP54, POLR3A,
EFCAB14, GIT2, UTP20, TSNAX, PNISR, KPNA6, ARAP2, NGRN, RHOT2, SLC37A2, RBBP6, SUPT3H, SAMM50, PICK1, R3HCC1, LOC642852, RFXANK, RANGRF, GRPEL2, ZNF696, LTC4S, ZNF461, H6PD, FAM149B1, EXO5,
PHF14, LOC100289361, TWSG1, SLC9B1, COPS2, CDC25A, DENND10P1, ZMAT3, ABHD3, AFF4, MPV17L2, ZNF282, TMEM156, LAMTOR4, IPO8, SGO2, OCIAD2, INTS8, ZNF490, GCH1, C8orf44-SGK3, RNASEH2A, RRP1, ZNF653, CYB561A3,
AIP, TIMM29, RFC1, BASP1, TRMT6, SCO1, EFNA4, TATDN3, ATP7A, FBF1, DSTYK, FAM204A, LATS2, RGPD5, TCP11L1, SLC25A36, ARID3A, SYAP1, NHERF1, IL2RB, COA1, CLNK, COX17, HMSD, UBR7,
COA5, ERAP1, ITPR1, TEX30, UBA2, RNGTT, KLF13, DDHD2, ORC5, ITGAL, MNAT1, PSPH, MCOLN1, GNAI2, ZDHHC3, POLR1E, FAM229B, SCRN3, SCPEP1, WDR35, PCMT1, UBAP2, UHRF1, UBR1, TMEM39B,
RAF1, ZNF670-ZNF695, CEBPG, GLT8D1, DVL2, CDR2, RPS16, RWDD4, CANT1, HTATIP2, DCAF12, MTF2, PARP10, ANKRD34A, C1orf52, GPRASP3, TMEM39A, SASS6, UBE2W, DOP1A, TMEM115, DCAF15, ZSCAN16, PRORSD1P, KNOP1,
GLI4, ZC3HAV1, SMG8, FNDC3B, TAF5, SLC38A6, THADA, SLC25A46, ZNF271P, ABTB2, SPTY2D1, CWC22, LOC147804, SF3A3, MAP2K4, XPC, IFT22, GINS1, C22orf23, PRPF39, ADHFE1, IRAK3, ZPR1, DAGLB, ATP5MF,
CEP78, LEO1, ATP1B1, SEC23A, CAMLG, PI4K2A, SEC11C, TMEM120A, XRCC2, CNOT6, RGP1, ACTR6, ABCB7, CAPN7, RNF26, ALDOC, PCNT, ZNF326, MPHOSPH8, RAD18, PIF1, IARS1, ZSCAN9, ZNF784, NUP133,
ZNF207, ACSL3, ARFGAP1, LEMD3, C6orf89, DHDDS, NDC80, LOC100134713, PLK1, SPDL1, PRPSAP2, HARS2, STXBP2, LINC01547, TRIT1, METTL22, BOLA1, RNF141, UTP14A, ZNF211, TBCB, PRKCI, RNF149, MYBL2, ANO5,
RPF2, LOC100507564, PPP2CB, PIAS2, WFDC3, JRK, GTF2H2C_2, IRAK1, NPRL3, PDXDC1, PTK2B, GDAP2, ARHGEF18, PSMA8, SPTAN1, TLCD3A, IFI44, RPUSD4, LOC645166, MECR, ZNF44, CCDC126, TBC1D7, ZNF526, ZC3H18,
ATG101, SAT2, ZNF664-FAM101A, ZNF664, POLQ, PRDX4, OLA1, LCLAT1, MED28, TBC1D9B, IER5L, ZNF256, MAP1LC3B, YTHDC1, PHF20, PSTPIP1, SRF, TXN2, ZNF197, ZNF512, NDUFAF1, ABAT, PSMG3, PEAK1, RCN2, SNX11,
PSMG3-AS1, KLF2, ESRRA, FOXN3, KCNK5, MAGEH1, RNPC3, RPUSD3, MIR20A, LOC100507250, TCEAL8, ATAD5, GOSR2, COX16, ZDHHC16, LOC339803, DCBLD2, ZNF670, FBXO28, HNRNPA1P10, MIR3615, HELB, CCDC82, PRMT9, ZC3H7B,
RUNX3, DNMBP, SLC35F5, MTHFSD, TSR3, HDIP1, XRCC5, LOC100294362, KIF14, HAUS4, RNF41, ABCA5, IDH3G, MUL1, NIPSNAP2, AHSA1, SP140L, ADAMTS6, CWF19L2, SUMO1, BATF, NEU3, MBIP, RPRD1A, PTPN1,
LXN, PLA2G15, SNX3, LSM7, AFG2B, ZNF226, ADAT2, EIF4EBP2, DHX57, CATSPERE, LOC255512, GLG1, NLRP1, S100A13, ZNF275, BCLAF1, SUCLA2, CLOCK, SLC25A4, MEAF6, MTMR4, ARMCX3, CDK5RAP1, TAOK2, UBA1,
MTHFD2L, EIF3F, TAB1, RAB4A, PIGV, KPTN, H2AC11, AP1M1, SLC39A9, NDUFV3, TPD52L2, FAM220A, FBXL3, POMP, FSIP1, UBTD2, GDF15, HCG25, ACAD10, NDUFB6, SRPRA, LOC100505676, RAD51C, ZNF621, LOC100131089,
VMA21, POLR2F, LONP2, C7orf25, CLEC2D, RABEPK, BMAL2, UCHL3, MTFR1, PLPBP, UBE3C, ZNF25, TOR1B, TRMT5, PSTPIP2, NOL10, SNORA80E, GALNT10, PCYOX1L, PTGER4, IFI6, LMTK2, MRPL21, VAMP4, RUVBL1,
RFC4, MBNL2, PEX11G, PAPOLA, LSM10, NOC4L, ZAP70, TAF11, STEEP1, HNRNPA0, POLR2L, MFSD12, FAF2, ENGASE, GTF2F2, TMEM14A, COX6B1, PRXL2A, ERRFI1, DNAJC1, ZNF416, DPP9, CHAC1, EMC10, C1D,
YAE1, HEATR1, HASPIN, LINC00265, EDRF1, LCORL, BTBD10, LOC100507032, FBXW9, TBC1D19, COPB2, DTYMK, ARMCX2, ZNF684, ZNF35, SLFN12, TPP1, PIK3R4, TCEA1, KRABD4, GLMP, RPAP3, SAMHD1, UTP11, DHCR7,
LRRC40, ATP6V1C1, FYRD1, NPLOC4, UPK3BL1, RINL, SIDT1, ZFX, FKBP7, TSNAX-DISC1, GTF2H2B, CRBN, PCYT1A, TFIP11, DNAJC25, MSMO1, TUBB6, ZNF614, CALCRL, MS4A1, CCDC80, MIR27A, CDYL2, C11orf71, VCL,
LOC728752, DLGAP1-AS1, GRAPL, SDHA, OIP5-AS1, HAGH, THOC5, MIR645, MTERF1, LIX1L, ZDBF2, KLC1, PDXP, SNRNP48, CDK6, FAM32A, LOC152217, MCAT, ZNF408, PGS1, TCAIM, SPIN2B, TXNL1, CUL3, LOC654342,
HAT1, LOC100507266, STOML2, MIR941-4, POLE, ZSCAN12, FMC1, LOC728613, TXNRD2, CDCA8, MFSD1, NXT1, B9D2, FCER1G, TMEM183BP, CKLF, INPP5E, RABGAP1L, MRPS35, FBXL6, DYNC2I2, MRPL22, SMIM11, CTNNBL1, FBXO46,
SPTLC1, CHAMP1, MAP2K2, RAP1B, TOR1A, ASCC2, RBM45, B4GALT4, GALNT2, AFG2A, TMX3, ECHDC1, CSTF2, ORC3, WDR18, MIR658, HMGN5, RAB6A, TCTN1, UBXN7, GPALPP1, PRPF4, GRAP, MCM2, MIR718,
LOC100505549, PTPN22, LOC100506804, CDPF1, SMIM8, CCDC117, SFSWAP, SEC23IP, ATP5MF-PTCD1, PHF6, TMED3, MICAL1, TACO1, DRC9, PRKCB, SLC46A1, SUPT16H, CCS, CHD9, MLEC, NDUFV2, LOC253039, KLHL24, ZNF707, SDAD1,
RAP2B, CCDC127, PHTF2, TEFM, FIGNL1, RNFT1, COMMD2, ZDHHC7, RUBCN, AREL1, SDHAF1, NUP88, RGS10, TMEM126A, TASP1, PML, CDKN1A, PI4KAP2, SRSF11, CHMP2B, TTC39C, RWDD2A, ZNF501, NAT9, MTHFR,
IFIT5, FKTN, ZNF382, PIGT, CIP2A, KCND2, ZNF668, TMEM167A, LOC100131067, CTBP1-DT, APLF, SPICE1, GPATCH4, SPI1, GDAP1, ZSCAN21, LOC100507217, TMEM161A, CDC40, PLXNB2, ALKBH2, LOC100507053, PARP3, GLDC, TCHP,
SPPL2B, ZC3H12C, ERAL1, CDC6, DCAF16, GFI1, IL12RB2, HPS6, NOL9, HSD52, ZNF169, RPE, UEVLD, SNRNP40, ANKRD49, EBI3, PDCD1, PXT1, CYRIB, COA6, ZNF611, GATC, ZNF585B, GLE1, CDIP1,
TTC27, MRPL11, ZNF517, LTA4H, IER2, SCYL3, ZNF821, HDLBP, PHF21A, ALAS1, INPP5K, ZNF862, GSTK1, TAF1A, CORO1C, ZDHHC13, CCNA2, MRPL33, ABCC4, HIGD2B, GGA1, CCDC9, ITSN2, RSAD1, MIR19B1,
FCGR2C, NUP160, ZNF585A, SCAND2P, MTRR, ELMOD3, METTL1, ZNHIT6, EXOC4, IGF2R, TEDC1, ZNF619, UBE2A, LNPK, ARB2A, LOC100132352, URGCP, PEX19, TOMM7, LOC284408, IL23A, RRS1, COX7A2L, REV1, SP4,
TMEM35B, VPS8, CNIH4, NSUN6, UGGT2, BPNT1, RNU5D-1, RCOR1, MOSPD1, URM1, THOC2, HNRNPA3, USP39, WBP1L, HAUS6, ZNF225, GTSF1, ZNF286B, WRNIP1, HDAC2, METTL4, LOC554206, THOP1, PAF1, TRAPPC14,
SLC49A4, TJAP1, PPA1, PRAF2, LOC100287177, ZCCHC4, PLEKHA3, BRAP, ESCO2, LOC144486, SF3B1, LUZP1, NPHP1, ZNF837, SUMO2, STARD3, METTL25, PYCR2, ZRSR2, SLC7A6, LOC100507634, HECTD3, CHSY1, DDX59, WDR75,
AKAP10, CTR9, PWWP2A, PMPCB, VTA1, SPRYD4, KLHDC1, FIG4, LOC257358, FAAP24, TIMMDC1, PSMA2, LRWD1, CDKL5, RABL6, RASAL3, SURF2, NOL8, KANSL3, POLE4, NOMO1, ZNF281, ATP6V0A1, ARFGEF2, MED8,
TRAPPC3, MXD4, KIF20B, MRTFA, ZFP41, ENY2, METTL14, ZNF511, TMEM243, MARK3, TSC1, MARCHF8, ZNF600, AEBP2, RNF185, ZNF485, MKNK2, ARMC7, SIKE1, LBX2, IDH2, TDG, HSF5, ATP9B, RNASEK-C17orf49,
DAPP1, GTF2A2, B4GALT6, PPHLN1, RPAP1, ZNF582, PARPBP, HYCC1, LOC388152, NSL1, TIPE2, THYN1, FLJ30679, GON7, ZNF346, POLH, ZNF136, GPAM, ARF3, TRIM14, ZSCAN30, G2E3, GET1, ZNF266, FKBP1A-SDCBP2,
TWNK, MCUB, FANCM, ZNF286A, SNAPC1, INTS14, KPNA5, EXOSC10, PIAS4, AHCYL2, EIF3E, AIRIM, TUBB4B, RNU5E-1, CHD2, LOC100616668, JPX, POLR2B, IL17RA, VEGFA, NCAPH2, DOCK8, ORAI1, RETSAT, PDS5A,
BNIP3, SGSM3, MRPL47, PGAM1, TRIM65, MED11, TNFRSF13B, PUS7, DDX10, CXCR3, DONSON, NFATC2IP, METTL2A, ZNF519, C15orf40, NAE1, TNFRSF14, UTP18, CCDC32, BBS1, NOD1, ZMYM1, HMOX1, MIMS1, ROCK2,
IBTK, LIMK2, KDM5A, PSMD11, EXOC7, H2BC26, HINT3, DNTTIP1, STMP1, NCKAP1L, ZNF45, DNASE2, UBA52, PLSCR3, SLC52A2, CFAP53, TTC36, PIK3CD, SEMA7A, UGGT1, ZC3HC1, MRPL24, TSG101, LRRC8A, LOC100505894,
EIF4G3, PKIG, XRRA1, TMEM161B, PACC1, FANCC, TRIM68, SNIP1
